melanocyte cell line
Homo sapiens, Harmonizome dataset TISSUES Text-mining Tissue Protein Expression Evidence Scores

Set type: tissue
Association: protein-tissue associations from automated text-mining of biomedical literature
Measurement: association by text-mining

Genes (71):
TYR, MITF, TYRP1, MLANA, DCT, CDH20, PAK5, RAB32, RAB21, LGI3, NUBPL, PMEL, MYO5A, YES1, RAB38, GCSH, CDH7, SYTL4, CDH19, MLPH, HRAS, MC1R, THEM4, SDCBP, S100A11,
PAX3, S100A10, AKT1, TOX, NHERF2, EDN3, DUSP6, MCOLN1, FGF5, RPS6KA1, S100A7, PTK2, FOXD3, RAB27A, FRZB, WNT10B, ORAI1, HLA-E, STIM1, TBP, ERCC1, TICAM2, PDGFB, THRA, SP6,
PAK1, IGFBP3, IDH1, PLAU, WNT5A, MAPK8, KLRC1, S100A8, KLRD1, CCKBR, ABCC3, IFNB1, IL2, PTPA, MTOR, ABCB1, FGF1, MAPK14, GAST, CREB1, TF
